CREB1 phosphorylation through NMDA receptor-mediated activation of RAS signaling
Homo sapiens, miEAA, miRPathDB Reactome mature

microRNAs (26):
- hsa-miR-126-3p
- hsa-miR-1268a
- hsa-miR-1268b
- hsa-miR-143-3p
- hsa-miR-181a-5p
- hsa-miR-200b-3p
- hsa-miR-433-3p
- hsa-miR-4639-5p
- hsa-miR-4670-5p
- hsa-miR-483-3p
- hsa-miR-5010-3p
- hsa-miR-518d-5p
- hsa-miR-518e-5p
- hsa-miR-518f-5p
- hsa-miR-519a-5p
- hsa-miR-519b-5p
- hsa-miR-519c-5p
- hsa-miR-520c-5p
- hsa-miR-520g-5p
- hsa-miR-522-5p
- hsa-miR-523-5p
- hsa-miR-543
- hsa-miR-550a-3p
- hsa-miR-5696
- hsa-miR-585-3p
- hsa-miR-9-3p
